Organism: Schizosaccharomyces pombe
Source: PomBase single-locus phenotype annotations (part 2 of 2)

Genes whose perturbation gives this phenotype, continued:
- pcf2: pcf2::Tn-seq (disruption, Not assayed or wild type, reporter gene assay) PMID:32101745
- pet1: pet1::Tn-seq (disruption, Not assayed or wild type, reporter gene assay) PMID:32101745
- pfd1: pfd1::Tn-seq (disruption, Not assayed or wild type, reporter gene assay) PMID:32101745
- pgi1: pgi1::Tn-seq (disruption, Not assayed or wild type, reporter gene assay) PMID:32101745
- pha2: pha2::Tn-seq (disruption, Not assayed or wild type, reporter gene assay) PMID:32101745
- pli1: pli1delta (deletion, transcript expression level) PMID:21215368
- pob3 (histone H2A-H2B chaperone, FACT complex subunit Pob3): pob3::Tn-seq (disruption, Not assayed or wild type, reporter gene assay) PMID:32101745; pob3delta (deletion, reporter gene assay) PMID:25274039; pob3delta (deletion, quantitative PCR) PMID:34731638
- pof3: pof3delta (deletion, reporter gene assay) PMID:16997270
- pol1: swi7-1 (amino_acid_mutation, Not assayed or wild type, reporter gene assay) PMID:11387218; swi7-H4 (unknown, Not assayed or wild type, reporter gene assay) PMID:18493607; swi7-H4 (unknown, Not assayed or wild type, cell growth assay) PMID:11581276
- pot1: pot1delta (deletion, reporter gene assay) PMID:24240238
- prp10: prp10-1 (amino_acid_mutation, Not assayed or wild type, reporter gene assay) PMID:18948543
- prp11: prp11::Tn-seq (disruption, Not assayed or wild type, reporter gene assay) PMID:32101745
- prp12: prp12-1 (nucleotide_mutation, Not assayed or wild type, reporter gene assay) PMID:18948543
- prp16: prp16-2 (partial_amino_acid_deletion, Not assayed or wild type, reporter gene assay) PMID:28231281; prp16-F528S (amino_acid_mutation, Not assayed or wild type, cell growth assay) PMID:30810475
- prp31: prp31::Tn-seq (disruption, Not assayed or wild type, reporter gene assay) PMID:32101745
- prp39: prp39-1 (unknown, Not assayed or wild type, reporter gene assay) PMID:18948543
- prp5: prp5-1 (unknown, Not assayed or wild type, reporter gene assay) PMID:18948543
- prw1: prw1delta (deletion, reporter gene assay) PMID:38048463; prw1::Tn-seq (disruption, Not assayed or wild type, reporter gene assay) PMID:32101745
- pss1: pss1::Tn-seq (disruption, Not assayed or wild type, reporter gene assay) PMID:32101745
- pub2: pub2delta (deletion, reporter gene assay) PMID:32101745; pub2::Tn-seq (disruption, Not assayed or wild type, reporter gene assay) PMID:32101745
- puf1: puf1::Tn-seq (disruption, Not assayed or wild type, reporter gene assay) PMID:32101745
- puf6: puf6::Tn-seq (disruption, Not assayed or wild type, reporter gene assay) PMID:32101745
- put2: put2::Tn-seq (disruption, Not assayed or wild type, reporter gene assay) PMID:32101745
- pyp2: pyp2::Tn-seq (disruption, Not assayed or wild type, reporter gene assay) PMID:32101745
- rad25: rad25delta (deletion, reporter gene assay) PMID:38048463
- raf1: raf1delta (deletion, reporter gene assay) PMID:20537132; raf1delta (deletion, reporter gene assay) PMID:25274039; raf1delta (deletion, reporter gene assay) PMID:26832414; 1 more
- raf2: raf2delta (deletion, reporter gene assay) PMID:25274039
- rbm10: rbm10delta (deletion, reporter gene assay) PMID:33468217
- rdp1: rdp1::Tn-seq (disruption, Not assayed or wild type, reporter gene assay) PMID:32101745; rdp1delta (deletion, transcript expression level) PMID:27738016; rdp1delta (deletion, reporter gene assay) PMID:12193640; 3 more
- res2: res2::Tn-seq (disruption, Not assayed or wild type, reporter gene assay) PMID:32101745
- ria1: ria1::Tn-seq (disruption, Not assayed or wild type, reporter gene assay) PMID:32101745
- rik1: rik1-304 (unknown, Not assayed or wild type, transcript expression level) PMID:10766735; rik1delta (deletion, reporter gene assay) PMID:25274039; rik1delta (deletion, cell growth assay) PMID:23050226; 2 more
- rkr1: rkr1::Tn-seq (disruption, Not assayed or wild type, reporter gene assay) PMID:32101745
- rlc1: rlc1::Tn-seq (disruption, Not assayed or wild type, reporter gene assay) PMID:32101745
- rna14: rna14::Tn-seq (disruption, Not assayed or wild type, reporter gene assay) PMID:32101745
- rod1: rod1::Tn-seq (disruption, Not assayed or wild type, reporter gene assay) PMID:32101745
- rpb1: rpb1::Tn-seq (disruption, Not assayed or wild type, reporter gene assay) PMID:32101745
- rpb2: rpb2-N44F(N44F) (amino_acid_mutation, Not assayed or wild type, reporter gene assay) PMID:41316862; rpb2-m203 (amino_acid_mutation, Not assayed or wild type, reporter gene assay) PMID:41316862; rpb2-m203 (amino_acid_mutation, Not assayed or wild type, transcript expression level) PMID:15947136
- rpb8 (DNA-directed RNA polymerase subunit Rpb8): rpb8::Tn-seq (disruption, Not assayed or wild type, reporter gene assay) PMID:32101745
- rpl1502: rpl1502::Tn-seq (disruption, Not assayed or wild type, reporter gene assay) PMID:32101745
- rpl1702: rpl1702::Tn-seq (disruption, Not assayed or wild type, reporter gene assay) PMID:32101745
- rpl1802: rpl1802::Tn-seq (disruption, Not assayed or wild type, reporter gene assay) PMID:32101745
- rpl1902: rpl1902::Tn-seq (disruption, Not assayed or wild type, reporter gene assay) PMID:32101745
- rpl2102 (60S ribosomal protein eL21): rpl2102::Tn-seq (disruption, Not assayed or wild type, reporter gene assay) PMID:32101745
- rpl2301: rpl2301::Tn-seq (disruption, Not assayed or wild type, reporter gene assay) PMID:32101745
- rpl2401: rpl2401::Tn-seq (disruption, Not assayed or wild type, reporter gene assay) PMID:32101745
- rpl2402: rpl2402::Tn-seq (disruption, Not assayed or wild type, reporter gene assay) PMID:32101745
- rpl2502: rpl2502::Tn-seq (disruption, Not assayed or wild type, reporter gene assay) PMID:32101745
- rpl2801: rpl2801::Tn-seq (disruption, Not assayed or wild type, reporter gene assay) PMID:32101745
- rpl29: rpl29::Tn-seq (disruption, Not assayed or wild type, reporter gene assay) PMID:32101745
- rpl3602: rpl3602::Tn-seq (disruption, Not assayed or wild type, reporter gene assay) PMID:32101745
- rpl402: rpl402::Tn-seq (disruption, Not assayed or wild type, reporter gene assay) PMID:32101745
- rpl4302 (60S ribosomal protein eL43): rpl4302::Tn-seq (disruption, Not assayed or wild type, reporter gene assay) PMID:32101745
- rpl502: rpl502::Tn-seq (disruption, Not assayed or wild type, reporter gene assay) PMID:32101745
- rpl702: rpl702::Tn-seq (disruption, Not assayed or wild type, reporter gene assay) PMID:32101745
- rpl803: rpl803::Tn-seq (disruption, Not assayed or wild type, reporter gene assay) PMID:32101745
- rpm1 (3' ssRNA-specific 3'-to-5' exonuclease): rpm1::Tn-seq (disruption, Not assayed or wild type, reporter gene assay) PMID:32101745
- rpp21: rpp21::Tn-seq (disruption, Not assayed or wild type, reporter gene assay) PMID:32101745
- rpt2: rpt2::Tn-seq (disruption, Not assayed or wild type, reporter gene assay) PMID:32101745
- rpt3: rpt3-1 (partial_amino_acid_deletion, Not assayed or wild type, reporter gene assay) PMID:24710126
- rpt6: rpt6::Tn-seq (disruption, Not assayed or wild type, reporter gene assay) PMID:32101745
- rrp41: rrp41::Tn-seq (disruption, Not assayed or wild type, reporter gene assay) PMID:32101745
- rrp9 (U3 snoRNP-associated protein Rrp9): rrp9::Tn-seq (disruption, Not assayed or wild type, reporter gene assay) PMID:32101745
- saf1: saf1delta (deletion, transcript expression level) PMID:25274039
- saf3: saf3::Tn-seq (disruption, Not assayed or wild type, reporter gene assay) PMID:32101745
- saf5 (protein saf5): saf5delta (deletion, transcript expression level) PMID:25274039
- san1: san1::Tn-seq (disruption, Not assayed or wild type, reporter gene assay) PMID:32101745
- sap49: sap49::Tn-seq (disruption, Not assayed or wild type, reporter gene assay) PMID:32101745
- sde2: sde2delta (deletion, reporter gene assay) PMID:21333630; sde2delta (deletion, transcript expression level) PMID:25274039; sde2delta (deletion, reporter gene assay) PMID:24240238
- sds21: sds21::Tn-seq (disruption, Not assayed or wild type, reporter gene assay) PMID:32101745
- set2: set2::Tn-seq (disruption, Not assayed or wild type, reporter gene assay) PMID:32101745
- set3 (putative histone H3 lysine methyltransferase Set3): set3-deltaPHD (partial_amino_acid_deletion, Not assayed or wild type, transcript expression level) PMID:27538348; set3delta (deletion, reporter gene assay) PMID:27538348
- sfc7: sfc7::Tn-seq (disruption, Not assayed or wild type, reporter gene assay) PMID:32101745
- sgf11: sgf11::Tn-seq (disruption, Not assayed or wild type, reporter gene assay) PMID:32101745
- sgf73: sgf73delta (deletion, reporter gene assay) PMID:26443059
- sif2: sif2::Tn-seq (disruption, Not assayed or wild type, reporter gene assay) PMID:32101745
- sif3: sif3::Tn-seq (disruption, Not assayed or wild type, reporter gene assay) PMID:32101745
- sir2: sir2delta (deletion, reporter gene assay) PMID:31822915; sir2delta (deletion, reporter gene assay) PMID:25274039; sir2delta (deletion, reporter gene assay) PMID:38048463; 5 more
- skb15 (p21-activated protein kinase inhibitor Skb15): skb15::Tn-seq (disruption, Not assayed or wild type, reporter gene assay) PMID:32101745
- slm9: slm9delta (deletion, cell growth assay) PMID:20976105; slm9delta (deletion, cell growth assay) PMID:16428807
- smd2: smd2::Tn-seq (disruption, Not assayed or wild type, reporter gene assay) PMID:32101745
- smd3: smd3delta (deletion, transcript expression level) PMID:25274039
- snd302 (pho88 family protein): snd302::Tn-seq (disruption, Not assayed or wild type, reporter gene assay) PMID:32101745
- snt2: snt2::Tn-seq (disruption, Not assayed or wild type, reporter gene assay) PMID:32101745
- spc25: spc25::Tn-seq (disruption, Not assayed or wild type, reporter gene assay) PMID:32101745
- SPOM_SPAC24B11.05: ifn1::Tn-seq (disruption, Not assayed or wild type, reporter gene assay) PMID:32101745
- SPOM_SPAC30D11.14C: SPAC30D11.14c::Tn-seq (disruption, Not assayed or wild type, reporter gene assay) PMID:32101745
- SPOM_SPAC3H8.08C: SPAC3H8.08c::Tn-seq (disruption, Not assayed or wild type, reporter gene assay) PMID:32101745
- SPOM_SPAC4H3.06: rss1delta (deletion, reporter gene assay) PMID:38048463; rss1-deltaC (partial_amino_acid_deletion, Knockdown, reporter gene assay) PMID:38048463; rss1-deltaN (partial_amino_acid_deletion, Knockdown, reporter gene assay) PMID:38048463
- SPOM_SPAC56E4.03: SPAC56E4.03::Tn-seq (disruption, Not assayed or wild type, reporter gene assay) PMID:32101745
- SPOM_SPAC694.04C: SPAC694.04c::Tn-seq (disruption, Not assayed or wild type, reporter gene assay) PMID:32101745
- SPOM_SPAC806.06C: SPAC806.06c::Tn-seq (disruption, Not assayed or wild type, reporter gene assay) PMID:32101745
- SPOM_SPAC9.02C (polyamine N-acetyltransferase): SPAC9.02c::Tn-seq (disruption, Not assayed or wild type, reporter gene assay) PMID:32101745
- SPOM_SPAP8A3.07C (phospho-2-dehydro-3-deoxyheptonate aldolase): aro3::Tn-seq (disruption, Not assayed or wild type, reporter gene assay) PMID:32101745
- SPOM_SPBC30D10.14 (dienelactone hydrolase family protein): SPBC30D10.14::Tn-seq (disruption, Not assayed or wild type, reporter gene assay) PMID:32101745
- SPOM_SPBC577.03C: nat9::Tn-seq (disruption, Not assayed or wild type, reporter gene assay) PMID:32101745
- SPOM_SPCC569.05C: SPCC569.05c::Tn-seq (disruption, Not assayed or wild type, reporter gene assay) PMID:32101745
- SPOM_SPCC613.01: SPCC613.01::Tn-seq_ (disruption, Not assayed or wild type, reporter gene assay) PMID:32101745
- SPOM_SPCC63.06: wdr89::Tn-seq (disruption, Not assayed or wild type, reporter gene assay) PMID:32101745
- spt16: spt16-1 (unknown, Knockdown, quantitative PCR) PMID:34731638; spt16::Tn-seq (disruption, Not assayed or wild type, reporter gene assay) PMID:32101745
- spt6: spt6delta (deletion, quantitative PCR) PMID:23851719; spt6-K20 (partial_amino_acid_deletion, Not assayed or wild type, quantitative PCR) PMID:23851719
- srb8: srb8::Tn-seq (disruption, Not assayed or wild type, reporter gene assay) PMID:32101745
- srp2: srp2::Tn-seq (disruption, Not assayed or wild type, reporter gene assay) PMID:32101745
- ssr4: ssr4delta (deletion, transcript expression level) PMID:29109278
- stc1: stc1delta (deletion, reporter gene assay) PMID:20537132; stc1delta (deletion, reporter gene assay) PMID:25274039; stc1delta (deletion, reporter gene assay) PMID:20211136
- stt4: stt4::Tn-seq (disruption, Not assayed or wild type, reporter gene assay) PMID:32101745
- swi6: swi6-115 (amino_acid_mutation, Not assayed or wild type, reporter gene assay) PMID:28231281; swi6delta (deletion, reporter gene assay) PMID:20537132; swi6delta (deletion, reporter gene assay) PMID:19164572; 7 more
- sxa1: sxa1::Tn-seq (disruption, Not assayed or wild type, reporter gene assay) PMID:32101745
- taf1: taf1::Tn-seq (disruption, Not assayed or wild type, reporter gene assay) PMID:32101745
- taf4: taf4::Tn-seq (disruption, Not assayed or wild type, reporter gene assay) PMID:32101745
- taf7: taf7::Tn-seq (disruption, Not assayed or wild type, reporter gene assay) PMID:32101745
- tas3: tas3::Tn-seq (disruption, Not assayed or wild type, reporter gene assay) PMID:32101745; tas3delta (deletion, reporter gene assay) PMID:20211136; tas3-W265A,G266A (amino_acid_mutation, Not assayed or wild type, Co-immunoprecipitation experiment) PMID:17531816
- tea4: tea4::Tn-seq (disruption, Not assayed or wild type, reporter gene assay) PMID:32101745
- tfa1: tfa1::Tn-seq (disruption, Not assayed or wild type, reporter gene assay) PMID:32101745
- tfb1: tfb1::Tn-seq (disruption, Not assayed or wild type, reporter gene assay) PMID:32101745
- tif313: tif313::Tn-seq (disruption, Not assayed or wild type, reporter gene assay) PMID:32101745
- tif5: tif5::Tn-seq (disruption, Not assayed or wild type, reporter gene assay) PMID:32101745
- tom40: tom40::Tn-seq (disruption, Not assayed or wild type, reporter gene assay) PMID:32101745
- tos4 (transcription factor): tos4::Tn-seq (disruption, Not assayed or wild type, reporter gene assay) PMID:32101745
- tpz1: tpz1delta (deletion, reporter gene assay) PMID:24240238
- trk1: trk1::Tn-seq (disruption, Not assayed or wild type, reporter gene assay) PMID:32101745
- trm6: trm6::Tn-seq (disruption, Not assayed or wild type, reporter gene assay) PMID:32101745
- trm7 (tRNA 2'-O-ribose methyltransferase): trm7::Tn-seq (disruption, Not assayed or wild type, reporter gene assay) PMID:32101745
- trm732: trm732::Tn-seq (disruption, Not assayed or wild type, reporter gene assay) PMID:32101745
- uaf2: uaf2::Tn-seq (disruption, Not assayed or wild type, reporter gene assay) PMID:32101745
- ubc13: ubc13::Tn-seq (disruption, Not assayed or wild type, reporter gene assay) PMID:32101745
- ubp14: ubp14::Tn-seq (disruption, Not assayed or wild type, reporter gene assay) PMID:32101745
- ubp3: ubp3::Tn-seq (disruption, Not assayed or wild type, reporter gene assay) PMID:32101745
- ubp8: ubp8::Tn-seq (disruption, Not assayed or wild type, reporter gene assay) PMID:32101745
- ura1: ura1::Tn-seq (disruption, Not assayed or wild type, reporter gene assay) PMID:32101745
- ura2: ura2::Tn-seq (disruption, Not assayed or wild type, reporter gene assay) PMID:32101745
- ura3: ura3::Tn-seq (disruption, Not assayed or wild type, reporter gene assay) PMID:32101745
- urh2: urh2::Tn-seq (disruption, Not assayed or wild type, reporter gene assay) PMID:32101745
- vma3: vma3::Tn-seq (disruption, Not assayed or wild type, reporter gene assay) PMID:32101745
- vms1: vms1::Tn-seq (disruption, Not assayed or wild type, reporter gene assay) PMID:32101745
- vps26: vps26::Tn-seq (disruption, Not assayed or wild type, reporter gene assay) PMID:32101745
- vps4: vps4::Tn-seq (disruption, Not assayed or wild type, reporter gene assay) PMID:32101745
- vtc2: vtc2::Tn-seq (disruption, Not assayed or wild type, reporter gene assay) PMID:32101745
- wee1: wee1delta (deletion, transcript expression level) PMID:21215368
- wtf13 (wtf meiotic drive antidote Wtf13;wtf meiotic drive poison Wtf13): wtf13::Tn-seq (disruption, Not assayed or wild type, reporter gene assay) PMID:32101745
- ysh1: ysh1::Tn-seq (disruption, Not assayed or wild type, reporter gene assay) PMID:32101745
- zas1: zas1::Tn-seq (disruption, Not assayed or wild type, reporter gene assay) PMID:32101745

Further genes annotated to more specific terms (4):
set1, pst1, cut3, mot2

Phenotype: decreased chromatin silencing at centromere outer repeat
A cellular process phenotype observed in the vegetative growth phase of the life cycle in which chromatin silencing at centromere outer repeat regions is decreased.
Identifier: FYPO:0003412
Synonyms: decreased chromatin silencing at centromere otr; decreased chromatin silencing at centromere outer repeat during vegetative growth; decreased chromatin silencing at centromere outer repeat region; decreased chromatin silencing at centromeric outer repeat region; decreased heterochromatin silencing at centromere outer repeat region; reduced chromatin silencing at centromere outer repeat
Parent terms: is a abnormal chromatin silencing at centromere outer repeat; is a decreased chromatin silencing at centromere
Child terms with annotated genes: decreased chromatin silencing at centromere otr1R (14)
